Organism: Homo sapiens
Source: miEAA, NPInter mature

microRNAs (50):
- hsa-miR-3128
- hsa-miR-24-1-5p
- hsa-miR-149-3p
- hsa-miR-1298-5p
- hsa-miR-369-3p
- hsa-miR-129-5p
- hsa-miR-181b-3p
- hsa-miR-330-3p
- hsa-miR-381-3p
- hsa-miR-6884-5p
- hsa-miR-452-3p
- hsa-miR-618
- hsa-miR-513a-3p
- hsa-miR-26a-1-3p
- hsa-miR-3161
- hsa-miR-892c-3p
- hsa-miR-200b-5p
- hsa-miR-551b-3p
- hsa-miR-19b-1-5p
- hsa-miR-655-3p
- hsa-miR-105-3p
- hsa-miR-153-3p
- hsa-miR-26b-3p
- hsa-miR-371a-3p
- hsa-miR-517-5p
- hsa-miR-338-3p
- hsa-miR-888-3p
- hsa-miR-26a-2-3p
- hsa-miR-155-3p
- hsa-miR-193b-3p
- hsa-miR-433-3p
- hsa-miR-411-3p
- hsa-miR-31-3p
- hsa-miR-19b-2-5p
- hsa-miR-767-3p
- hsa-miR-374c-5p
- hsa-miR-10b-3p
- hsa-miR-200c-3p
- hsa-miR-3163
- hsa-miR-24-2-5p
- hsa-miR-19a-3p
- hsa-miR-429
- hsa-miR-4676-3p
- hsa-miR-299-3p
- hsa-miR-2052
- hsa-miR-382-5p
- hsa-miR-380-3p
- hsa-miR-300
- hsa-miR-379-3p
- hsa-miR-217-5p

microRNA set: YIPF5
